Organism: Homo sapiens
Source: DisGeNET, all sources
Class: Finding

Score 0.1 to 0.3 (172):
ABCB7 ABCA4 NR0B1 ALAS2 ABCD1 XIAP AR STS ARSL ATP2B3 ATP6AP1 ATP7A ATRX AVPR2 BGN BTK CACNA1F CD40LG CLCN4 CLCN5 CLIC2 CNGA1 COL4A6 CRX CYBB
DDX3X TIMM8A DKC1 DLG3 DMD EDA EIF2S3 EMD F8 F9 FANCB GPC4 FGD1 FHL1 FLNA AFF2 G6PD GATA1 OPN1MW GJB1 GJB2 GK GLA GPC3 GRIA3
HCFC1 HPRT1 IDS IGBP1 IGF2 IGSF1 IL2RG ANOS1 L1CAM SH2D1A MAOA MECP2 MID1 MSN MTM1 NDP NDUFA1 NONO OCRL OPHN1 OTC PAK3 PDE6G CFP PGK1
PHKA1 PHKA2 PIGA PLP1 POLA1 POU3F4 PRPS1 RBP3 OPN1LW ROM1 RPGR RPL10 RS1 TRAPPC2 SLC6A8 SMS SSR4 SYN1 SYP TAF1 TAFAZZIN TSPAN7 UBA1 UBE2A CLRN1
WAS ZIC3 USP9X RBM10 KDM5C SMC1A NAA10 LAGE3 CUL4B OGT OFD1 IKBKG CASK FGF16 AP1S2 AIFM1 LRAT FRMPD4 AMMECR1 MED12 MAMLD1 PQBP1 BCAP31 ATP6AP2 EBP
GJB6 MAGED2 MID2 IL1RAPL1 IQSEC2 PHF8 ARHGEF9 AIPL1 KIF4A FTSJ1 RBMX CCDC22 SH3KBP1 NSDHL FOXP3 RLIM MBTPS2 TMLHE ZC4H2 TEX11 THOC2 NYX BCORL1 UPF3B ALG13
POF1B KLHL15 LAS1L ARL6 PHF6 SLC9A7 TSR2 HS6ST2 FRMD7 CHRDL1 GPRASP2 RAB39B DNAAF6 PTCHD1 CFAP418 ARX VMA21 BRWD3 ATP11C NEXMIF USP27X GPR179

Disease: X- linked recessive
UMLS: C1845977
